# proximal/distal pattern formation

Organism: Homo sapiens
Source: miEAA, miRPathDB GO Biological process mature

microRNAs (14):
hsa-miR-6748-3p hsa-miR-16-2-3p hsa-miR-196b-5p hsa-miR-133b hsa-miR-6826-5p hsa-let-7f-1-3p hsa-let-7a-3p hsa-let-7b-3p hsa-miR-4666a-3p hsa-miR-381-3p hsa-miR-300 hsa-miR-98-3p hsa-miR-6740-5p hsa-miR-195-3p
